# cystathionine beta-synthase activity

Organism: Homo sapiens
Source: Gene Ontology annotations
Aspect: molecular function
Evidence codes: EXP inferred from experiment; IBA biological aspect of ancestor; IDA direct assay; IEA electronic annotation

Catalysis of the reaction: L-serine + L-homocysteine = cystathionine + H2O.

Genes annotated directly (1):
- CBS (cystathionine beta-synthase): enables, IDA PMID:18776696; IDA PMID:19010420; EXP PMID:20506325; IDA PMID:22985361; 7 more

Identifier: GO:0004122
Parent terms: is a hydro-lyase activity
